PDX1 (pancreatic and duodenal homeobox 1)
Homo sapiens, ChEA3 tissue library, cervix

Content: genes co-expressed with the factor in samples of this tissue

Co-expressed genes (300):
SPINK13, CTC-295J13.3, IGSF10, TUB, CTD-2138O14.1, SLAIN1, COL4A3, LRP11, FAM133A, FADS2, MRAP2, AKR1C2, S100A3, NKX3-2, FAM13C, SPINK6, ONECUT2, DAB1, CRIP3, FRAS1, ARMCX2, HTR2C, MTCYBP14, BP-2171C21.5, PDE1C,
PEG10, CHST8, HMX2, PCDHAC2, GGT4P, SLCO1B1, PROC, AMMECR1LP1, ROBO2, SLC35F3, GABRQ, RP11-17P16.2, FADS1, TRIM16L, RHBDL3, RP11-527L4.9, ST8SIA3, GPR139, LHX9, CTD-2015B23.2, FABP5P4, HS6ST3, RP11-726G23.12, PRR9, ACAT2,
TNFRSF11B, GABRB1, B4GALNT1, TBX15, AC079741.2, CT47A11, MYO10, RP11-204M4.1, FSTL4, CAMK1D, RP11-214K3.5, RP5-874C20.7, SCARA3, PIK3R3, B4GALT1, RP11-692M12.5, PITX2, CDH2, AC080125.1, PLAGL1, RP11-730B22.1, KRT17P7, ADAMTS3, DLX5, RERGL,
GLIS1, COL4A4, RP11-434H6.2, AC005488.11, GGT8P, STAC2, NXPH2, RP11-20I20.1, MYOCD, EN1, KCNIP3, CLDN2, CCT7P1, AC124312.1, RP1-152L7.9, HSPA8P4, SERBP1P4, RP11-427P5.3, OR7E117P, RP11-309L24.6, RP1-85D24.3, RP11-1267H10.2, HNRNPA3P15, PALM2AKAP2, CDX2,
ZNF29P, THRA, RP11-27I1.6, CTC-493P15.2, TRIM16, NEU4, ACLY, ATP9A, RP11-686D22.10, RANP8, GLI2, COX5BP2, NELL2, SLC9A6, TNFRSF19, EDIL3, AC024162.2, PLCZ1, PLCXD3, UNC5D, CELSR3, AC013410.2, TTC23L, MTCO2P1, RP11-144O23.8,
H1-1, AKR1C4, ACTG1P18, GGT7, SCD, CBLN3, SH3BP5, RPS12P15, ALDH3A2, RNF150, ARK2C, TMTC2, OCLM, DRC11, ATP5MC1P6, RPEL1, RP11-599B13.6, ZSWIM2, MINDY4, FDPS, CNR1, MEGF9, SLCO2A1, SV2A, RP1-290F12.3,
RP13-685P2.7, RPS27P16, IGKV1OR2-108, DUX4, PCDH8P1, CAB39P1, C6, HOXB9, RP11-391J13.1, AKR1C7P, MROH5, ERG28, RP11-548K12.12, KRT86, ATPSCKMT, FCF1P4, CPXCR1, PLA2G4A, RP11-255A11.4, HNRNPUL2-BSCL2, RP11-927P21.12, HNRNPH1P1, RP3-497J21.1, CACNA2D1, WFDC12,
ZSWIM5P1, SELENOV, DMRTC1, RP11-240B13.2, PTPN5, CTD-2228K2.2, SNX12, AL138479.3, RP11-302M6.4, DMRTC1B, HIPK2, AC104772.1, ACTN4, RP4-816N1.8, ABCC6P2, RP11-629O1.4, RP11-174O3.3, ARHGAP35, KRT8P4, MFAP2, PHC1P1, MIPEPP1, CTAGE14P, RP4-592A1.2, PRDM6,
AC013410.1, SRP68P3, LSS, RP11-411B10.4, INSRR, GABRG2, RP3-425C14.6, CERK, RP11-81B10.2, ADGRG4, RBMS1P1, RAC1P7, IGFL1P1, RANP9, EPB41, LSMEM1, C1orf146, ZSCAN31, GABRB2, RP11-443P15.2, RP11-504G3.4, AC016909.2, NUTM2HP, EPHX1, AIG1P1,
GTF2IP9, RP5-1073F15.1, GLI3, EPHA6, COX6CP10, RP11-382D8.3, RP11-341D18.5, COX7CP1, COL5A1, COQ10BP2, ANP32CP, GTF3AP1, RP11-478C1.8, ARR3, TMEM72, NPAS4, RP11-927P21.6, MTND4LP9, SSTR1, TSHZ2, AC006987.4, PRELID3BP8, RP11-585F1.6, RP11-629O1.3, NMU,
TNPO1, KLHDC9, CTD-2339M3.1, RP4-612C19.2, AADACL3, BAZ1B, RP3-407E4.3, OR5BH1P, MRPL35P1, RP11-9M16.3, BANF1P1, ATP5MFP6, TPM3P1, DRP2, RP11-320J16.1, TAS2R10, ZSCAN5DP, CLN6, BX072566.1, UBE2E1, ANO7, RP11-624D20.1, SPDYE20P, MYBPH, MED1,
NBPF2P, COX6B1P5, H3P26, CTBP2P6, RP3-406A7.5, LDHAL6FP, RP11-667M19.5, NAT14, TMCO5A, CCDC34, MYL6P2, AC005351.1, STAC, C1orf198, RP11-8L18.2, AC114812.9, RP4-581O6.1, RP11-692E14.1, FABP5P15, PHB1P2, AC013286.1, TAF15, RP11-268I9.1, AC131056.6, RP11-95J11.1
